# hypogynium

Organism: Drosophila melanogaster
Source: Alliance of Genome Resources curated wild-type expression

Female abdominal sternite 8 modified for oviposition (McQueen et al., 2022). It consists of paired chitinous valves (left and right) that are anteriorly connected through the hypogynial anteroventral bridge and it posteriorly surrounds the vulva (McQueen et al., 2022). The ventral margin of each valve is strongly sclerotized and contiguous with the hypogynial anteroventral bridge (McQueen et al., 2022). Each valve carries 11-16 marginal and apical teeth on its outer wall and four trichoid apical sensilla on its inner wall, the ventral most of which is the hypogynial long sensillum (McQueen et al., 2022). The dorsal margin of each valve harbors a mid-dorsal incision (McQueen et al., 2022). An imaginary line connecting the hypogynial long sensillum to the hypogynial mid-dorsal incision delimits the borders between the posterior and anterior lobes of each valve (McQueen et al., 2022). The posterior lobe of each valve carries a posterodorsal pouch (McQueen et al., 2022). The anterior lobes of the hypogynial valves are internally connected by the oviprovector (McQueen et al., 2022).

Genes expressed here (4):
- Abd-B (Abdominal B): (pharate adult stage, in situ reporter) PMID:16319117
- Dll (Distal-less): (adult stage, in situ reporter) PMID:10446270
- dsx (doublesex): (adult stage, in situ reporter) PMID:24991959; (adult stage, in situ reporter) PMID:20454565; 1 more
- elav (embryonic lethal abnormal vision): (adult stage, in situ reporter) PMID:27855059

Identifier: FBbt:00004832
Synonyms: egg-guide; female abdominal sternite 8; female gonopod; ovipositor; oviscape; oviscapt
Parent terms: is a abdominal sternite; is a female-specific anatomical entity; part of adult abdominal segment 8; part of female terminalia
Child terms with annotated genes: hypogynial bristle (1)
